Organism: Homo sapiens
Source: Enrichr library Cancer Cell Line Encyclopedia
Set type: genes highly expressed in a cancer cell line relative to other lines
Resource: https://portals.broadinstitute.org/ccle/home

Genes (124):
- ADAMTS5 (ADAM metallopeptidase with thrombospondin type 1 motif 5)
- ADAMTSL3 (ADAMTS like 3)
- AKAP19 (A-kinase anchoring protein 19)
- ALKAL2 (ALK and LTK ligand 2)
- ARL16 (ARF like GTPase 16)
- BMP15 (bone morphogenetic protein 15)
- BOD1L2 (biorientation of chromosomes in cell division 1 like 2)
- CAND2 (cullin associated and neddylation dissociated 2 (putative))
- CAPN9 (calpain 9)
- CBLN2 (cerebellin 2 precursor)
- CDH6 (cadherin 6)
- CFAP206 (cilia and flagella associated protein 206)
- CILP (cartilage intermediate layer protein)
- CLDN10 (claudin 10)
- CLDN16 (claudin 16)
- CLDN6 (claudin 6)
- CLIC5 (CLIC family member 5)
- CNTD1 (cyclin N-terminal domain containing 1)
- COL26A1 (collagen type XXVI alpha 1 chain)
- CPAMD8 (C3 and PZP like alpha-2-macroglobulin domain containing 8)
- CRHR1 (corticotropin releasing hormone receptor 1)
- CX3CL1 (C-X3-C motif chemokine ligand 1)
- CYYR1 (cysteine and tyrosine rich 1)
- DBNDD1 (dysbindin domain containing 1)
- DCAF12L1 (DDB1 and CUL4 associated factor 12 like 1)
- DEFB1 (defensin beta 1)
- DGKH (diacylglycerol kinase eta)
- DIRAS2 (DIRAS family GTPase 2)
- DNAI2 (dynein axonemal intermediate chain 2)
- DPEP3 (dipeptidase 3)
- DRC12 (dynein regulatory complex subunit 12 homolog)
- ECRG4 (ECRG4 augurin precursor)
- EGFL6 (EGF like domain multiple 6)
- EGOT (eosinophil granule ontogeny transcript)
- EMX2 (empty spiracles homeobox 2)
- EMX2OS (EMX2 opposite strand/antisense RNA)
- FABP3 (fatty acid binding protein 3)
- FAM107A (family with sequence similarity 107 member A)
- FGF18 (fibroblast growth factor 18)
- FILIP1 (filamin A interacting protein 1)
- FN3KRP (fructosamine 3 kinase related protein)
- FOLH1 (folate hydrolase 1)
- FOLR1 (folate receptor alpha)
- FOXS1 (forkhead box S1)
- FZD4 (frizzled class receptor 4)
- GABRG3 (gamma-aminobutyric acid type A receptor subunit gamma3)
- GLIS3-AS1 (GLIS3 antisense RNA 1)
- GPS1 (G protein pathway suppressor 1)
- HAPLN3 (hyaluronan and proteoglycan link protein 3)
- HRCT1 (histidine rich carboxyl terminus 1)
- IDO1 (indoleamine 2,3-dioxygenase 1)
- IL1R1 (interleukin 1 receptor type 1)
- IL1R2 (interleukin 1 receptor type 2)
- KAZALD1 (Kazal type serine peptidase inhibitor domain 1)
- KCNG2 (potassium voltage-gated channel modifier subfamily G member 2)
- KCNIP1 (potassium voltage-gated channel interacting protein 1)
- KLHL14 (kelch like family member 14)
- LBX1 (ladybird homeobox 1)
- LBX1-AS1 (LBX1 antisense RNA 1)
- LEFTY1 (left-right determination factor 1)
- LHX1 (LIM homeobox 1)
- LINC00472 (long independently transcribed non-coding RNA 472)
- LOC100505650
- LOC100505967
- LOC100506380
- LOC100506497
- LOC100507218
- LOC100507468
- LOC151658
- LOC285205
- LOC388882
- LOC440356
- LOC643085
- LOC643733
- LRRN2 (leucine rich repeat neuronal 2)
- LYLDT1 (lysosomal-lipid droplet tether 1)
- LZTS3 (leucine zipper tumor suppressor family member 3)
- MAGEA8 (MAGE family member A8)
- MEOX1 (mesenchyme homeobox 1)
- MFGE8 (milk fat globule EGF and factor V/VIII domain containing)
- NEXMIF (neurite extension and migration factor)
- NPR1 (natriuretic peptide receptor 1)
- NPR3 (natriuretic peptide receptor 3)
- NXNL2 (nucleoredoxin like 2)
- ODAM (odontogenic, ameloblast associated)
- OLFM4 (olfactomedin 4)
- OPRPN (opiorphin prepropeptide)
- OSGIN2 (oxidative stress induced growth inhibitor family member 2)
- PAX2 (paired box 2)
- PFN4 (profilin family member 4)
- PREX2 (phosphatidylinositol-3,4,5-trisphosphate dependent Rac exchange factor 2)
- RBP2 (retinol binding protein 2)
- RHEX (regulator of hemoglobinization and erythroid cell expansion)
- RIPK2 (receptor interacting serine/threonine kinase 2)
- SCD5 (stearoyl-CoA desaturase 5)
- SCGB2A1 (secretoglobin family 2A member 1)
- SFTA2 (surfactant associated 2)
- SH3GL3 (SH3 domain containing GRB2 like 3, endophilin A3)
- SLC26A11 (solute carrier family 26 member 11)
- SLC26A7 (solute carrier family 26 member 7)
- SLC34A2 (solute carrier family 34 member 2)
- SMIM2-AS1 (SMIM2 antisense RNA 1)
- SMR3B (submaxillary gland androgen regulated protein 3B)
- SOX17 (SRY-box transcription factor 17)
- SPON1 (spondin 1)
- ST6GALNAC1 (ST6 N-acetylgalactosaminide alpha-2,6-sialyltransferase 1)
- STX19 (syntaxin 19)
- SULT1E1 (sulfotransferase family 1E member 1)
- SUN3 (Sad1 and UNC84 domain containing 3)
- TACR1 (tachykinin receptor 1)
- TDRD9 (tudor domain containing 9)
- THSD7A (thrombospondin type 1 domain containing 7A)
- TMEM178A (transmembrane protein 178A)
- TNNC1 (troponin C1, slow skeletal and cardiac type)
- TRAV30 (T cell receptor alpha variable 30)
- TRAV39 (T cell receptor alpha variable 39)
- TRIL (TLR4 interactor with leucine rich repeats)
- TTYH1 (tweety family member 1)
- UPK1B (uroplakin 1B)
- VEPH1 (ventricular zone expressed PH domain containing 1)
- VTCN1 (V-set domain containing T cell activation inhibitor 1)
- WDR45B (WD repeat domain 45B)
- WNT7A (Wnt family member 7A)
- ZFYVE19 (zinc finger FYVE-type containing 19)

Set: JHOS4 OVARY
